Organism: Homo sapiens
Source: Enrichr library BioPlex 2017
Set type: proteins that physically interact with the named protein or belong to its complex
Resource: http://bioplex.hms.harvard.edu/

Genes (10):
FGB, MBD5, CYP1A1, MRPS11, GSPT2, RNF26, SLC38A7, USP47, GTF2E2, SNRNP27

Gene list: ETF1
